GO term: IgM B cell receptor complex
Species: Mus musculus
Database: Gene Ontology annotations
Description: An IgM immunoglobulin complex that is present in the plasma membrane of B cells and is composed of two identical immunoglobulin heavy chains of the IgM isotype and two identical immunoglobulin light chains and a signaling subunit, a heterodimer of the Ig-alpha and Ig-beta proteins.
Identifier: GO:0071755
Parent terms: is a B cell receptor complex; is a IgM immunoglobulin complex
Aspect: cellular component
Evidence codes: IEA electronic annotation; ISO sequence orthology; ISS sequence or structural similarity

Genes annotated directly (3):
- Cd79a (CD79A antigen (immunoglobulin-associated alpha)): part of, ISS; IEA; ISO
- Cd79b (CD79B antigen): part of, ISS; IEA; ISO
- Ighm (immunoglobulin heavy constant mu): part of, ISO; ISS
